Organism: Homo sapiens
Source: ChEA3 tissue library, lung
Content: genes co-expressed with the factor in samples of this tissue

Co-expressed genes (300):
PTGIR, PCSK6, DPP6, RHD, RP11-113I24.1, SLC60A2P1, KCNJ3, LANCL3, RP11-179A10.2, ACVR2A, KLLN, FBXL17, SYT14, PDGFA, RP11-93O17.2, KIAA1210, PCDHGA10, FAM110B, LRRC37A, BCDIN3D, NR6A1, DCUN1D3, U2AF1L4, RAB30, HMGN1P14,
RP5-994D16.11, BAP1, MYOG, EFR3B, SULT1A1, SRSF6, TNFRSF13C, ARID3A, GPR85, ANKS1B, GRM3, FGF8, CNKSR2, NTNG1, ZNF333, RP11-43P5.1, AC073055.2, DR1, RP11-334E6.2, PCDHB1, LLNLF-187D8.1, OSBPL6, AC000367.1, SLC2A4, FGF12,
DAAM1, ZNF280B, CYCSP35, MTHFD2P1, PPM1N, PCNX2, GNAZ, SCUBE1, ERCC4, ADH6, GPLD1, RPGRIP1, RSRC1, TOX4, KLHL30, SLC17A8, SRSF8, SLC4A1, FAM234B, FADS3, ZNF546, RNASEH2B, HNRNPA1P40, FGF18, ZNF268,
WNT3, UBTFL9, SDC3, NEUROD1, ZNF652, TTC39C, GCNT4, TMEM40, CHST5, PAX5, MOGAT3, DAW1, ZNF100, TRIM72, PLD5, PLA2G12A, GRIN2A, GPATCH2, SLC30A7, CACNG2, RRN3P3, CNR2, RP11-484L7.1, PPARA, RP11-1180F24.1,
MDGA2, PAK3, STMP1, TIAL1, RGS6, CEP41, CD226, RP11-354K4.1, AL513523.1, AL513523.2, ACVR2B, C10orf67, GFI1B, MTHFD2L, CADM2, MED12L, DYTN, MARVELD3, BROX, TRPM4, PPBPP2, MIA2, MFSD2B, CFAP161, HTR2A,
ZNF578, SPATA17, RNF150, CABP5, ENPP1, AP000705.8, NKX3-1, PRCP, TRIM41, SNCA, FMR1, DAPP1, KCNMB1, GLYATL1P2, NFE2, ACSBG1, NAT8B, METTL21EP, PDE11A, GPR35, FRMD3, PTP4A2P2, TMEM91, MPIG6B, GP6,
ALOX12, NLGN3, TLK1, AKAP19, ANKRD55, CMTM5, CELF4, CXCR2P1, RALYL, CLEC1B, RGS18, PCYT1B, SPX, P2RX1, ACRBP, AC007906.1, CPNE5, RP11-578F21.9, GLYATL1P1, LRRC4C, WHAMMP2, KXD1, SHOX, MAP3K7CL, BEND2,
GATA1, PGBD4, AQP10, SCGB1C2, RAD52, EMX2, RP11-142C4.5, SPATA4, LIMS1, PCP2, SELP, RGS10, PF4, ITGA2B, LIPC, SUZ12P1, GP1BA, HBQ1, KIF28P, LY6G6F, PVALB, GPR55, RP3-370M22.8, CPEB1, ZNF778,
MLH3, ENKUR, ADNP, TREML1, TUBA8, SMIM5, TUBGCP4, DDX11L9, RBM22P2, PIP4P2, P2RY12, COL19A1, TIMM50, PLEKHA3, SCGB1C1, CCNC, HEMGN, PTCRA, DPF3, DDX11L2, CAVIN2, ASAP1, AHDC1, SH3TC2, PRLHR,
CA2, HOMER2, RUFY1, TRIM58, GNG11, PPBP, MINDY1, TRBV7-5, CAMK2B, FO538757.2, GUCY1B1, GSTA6P, RAB37, AC091493.1, RP11-473P24.2, SENP2, DNM3, GRAP2, RP11-142C4.4, NT5M, AC073072.6, ZNF570, AGBL5, FAXDC2, ZNF271P,
TMEM185A, AMER3, RDH11, CADPS, RSPH14, SBSPON, USF1, GASK1A, SEPTIN14, MAX, XK, BANK1, CETP, GP9, PLEKHA8P1, CDKL1, TUBB1, RAB4A, MORC1, ZNF385D, TNNC2, TAL1, OR5H1, GRB14, MAPKAPK5P1,
H1-6, LY6G6D, FKBP1B, NT5C3A, THEM5, RP11-451G4.2, MARVELD2, LOXHD1, NOX4, PARVB, MIR1199, SLC25A48, SLFN14, WIPF3, SPDYC, GABBR2, TP53TG3D, CNTLN, CTD-3092A11.3, MARCHF2, DDX11L16, SPATA31D5P, MFAP3L, ZSWIM1, VN1R110P

Transcription factor: THRB (thyroid hormone receptor beta)
